Gene list: hsa-miR-516a-3p
Species: Homo sapiens
Database: Harmonizome dataset TargetScan Predicted Conserved microRNA Targets
Link: http://www.targetscan.org/cgi-bin/targetscan/vert_70/targetscan.cgi?mirg=hsa-miR-516a-3p
Set type: microRNA
Association: target gene-microRNA associations predicted using conserved miRNA seed sequences
Measurement: association by computational motif search

Genes (383):
MYO5A EIF2S3 ZC2HC1C SLC23A1 SLC30A4 PTPRN2 SULF1 CRLS1 STAT4 CCNH COL6A6 GRHL2 NR2E1 SLITRK3 PPIL1 CLASP1 JMY GFRA2 MXRA5 LDLRAD4 EGFLAM APH1B AZI2 FAM234B GIN1
TMEM164 PRP4K COL6A3 SYT4 SIM2 CD300LG ALG9 MAP2K4 C11orf86 EN2 SLC5A7 FNIP1 TMPRSS11F SOHLH1 TNR GRIA4 CREBRF EAPP ABHD12 RBM3 BLCAP SFMBT1 IVD DUSP5 PTPN11
GPM6B HAUS2 COL1A1 ZNF367 HNRNPUL1 AGO1 VANGL1 SFPQ GRIK3 ROR2 ZNF385B SPRED1 ODR4 SCN3B SDK1 SEZ6L CRIPTO CFAP91 ALPK3 TMEM178B TBC1D24 RTEL1 ST6GAL2 USP54 SYAP1
SENP6 COL18A1 S100B DCPH1 PPP2R5D GMPR2 ARL4C LHFPL3 GRIN2B CNOT3 BATF2 ZNF292 BCDIN3D SSH2 SMOC1 CBFA2T3 NKRF RUNX3 GNPDA1 HCFC1 SLC2A3 PKHD1 FUT4 CAMKK2 SORCS1
PLA2G4E SCN4A LBH APBB1 NOD2 NKIRAS2 HECTD4 CSF1 DLC1 POU6F1 DCAF16 SVOP EPAS1 URGCP TNFAIP1 NEMP2 NAGPA RBFOX1 MICOS10-NBL1 ANTXR2 GRPEL2 DTX4 PEG10 ADCY9 NBL1
ADAMTS9 PLCL1 TMEM174 EFNB1 SCNN1D MRTFB DLST KLHL3 PLBD2 KLF4 CPSF7 FCSK RAF1 CAST TAB1 UBR7 BAHD1 CDRT4 TMEM154 ABHD17A NXN TUB TMEM8B CHST2 SLA
PRKCA ZNF655 RBBP4 LMLN CYLD TCEA3 RAB14 ARHGAP17 SMARCD1 CDIN1 SERPINA5 LOXL4 JAZF1 QTMAN KMT5A AKAP13 SYT14 PDCL ERMP1 PDE4A NFIA RARG INTS6L EFHD2 DSC3
NAT9 FKBP5 KCTD5 SLC7A1 RAB8B WDR48 SLMAP ZFPM2 ATXN2 RRP15 YWHAZ HNRNPF ZNF607 PPARGC1B ZNF704 CYGB INO80D PALM2AKAP2 ST3GAL3 ASIC1 RGS6 MEX3A CCDC184 LRATD2 SH3BP5
CHD6 TBC1D22A CRKL KIAA1549 KCNIP1 BAZ2B MBD2 PAQR8 CMTR1 ANKRD40 ATG7 TCEANC2 CD5 UNC5D ISX CHKA PRKRIP1 PIK3R3 FBXL20 ZFP91 B4GALT7 LRP8 TM9SF4 POLR3H ACVR2B
TBC1D20 FIMP1 ZFAND5 ARID4A LRRC7 HMGXB3 LDB3 MAP3K11 TMEM81 BCL2L1 NDFIP1 DENND1C TXNDC12 CBL MXD3 SLCO3A1 FSCN1 NR2C2AP SAP30BP SLC9A2 RAP1GDS1 MVK ETV6 TRIM44 MYBPHL
TMEM63C PCLO EP400 PHLDB1 SMURF1 PABIR1 TSPOAP1 ARL6IP1 PLCB3 SELENOI RBM14 SCAMP5 TRIB2 UNC119B HOXB6 TGFB3 PI4K2A HDAC2 CXCL8 SEMA5A PIK3C2B GXYLT1 ADGRB1 DCAF7 PPP1R16B
OSBP2 KCNK10 CIPC JPH4 KPNA6 SH2B3 CHIC1 MICOS10 IRF5 TMEM132D ZDHHC9 ELL2 SAMD12 PRIMA1 IER5 C22orf46P NFATC3 CREB5 ZG16 EFNB3 TFRC TET3 PAK6-AS1 CADM2 AK1
SOCS4 KLHL31 FOXP4 N4BP3 CCDC69 ANTXR1 AHCYL2 KLK10 SPTB PLXNA4 B3GAT1 TVP23C-CDRT4 PGM3 NAV2 KIF1B TPCN1 ARHGEF12 TRAF3 OPCML NHLRC2 TCF4 MRPL35 PAIP2B SPNS2 VSTM4
RTL10 MEGF11 DLGAP2 BCL2 SLITRK1 ILRUN TTC9 ABLIM1 ATF7 ARFGEF3 KY CXCR5 LRRC55 GLIPR2 HIPK2 ELK4 LSAMP TNRC6B FBXO40 POLR2F ONECUT2 VGLL3 UBE2L3 KIF21B PDPR
PTPN14 EPG5 TEAD1 PCDH17 BAIAP2 ST3GAL2 VPS53 POMT2 RNF24 ERP44 STX11 MFAP3 MED29 ANKH QSER1 METTL8 JADE2 GRIP2 PCDH11Y ST8SIA1 NUAK1 AGFG1 TOR1AIP2 SMAD3 GDF11
RNF41 IGF2BP1 ARRB1 CLIC5 RAB6B STUM LIF RBMS2
